Hsf2 (heat shock factor 2)
Mus musculus, ChIP-Atlas target genes

Method: ChIP-seq peaks within 1 kb of the transcription start site, averaged over public experiments; at most 1,000 genes are listed

Genes ranked by mean peak score (112):
- Xpnpep3 (X-prolyl aminopeptidase 3, mitochondrial)
- St13 (suppression of tumorigenicity 13)
- Hspa1b (heat shock protein family A (Hsp70) member 1B)
- Hsp90aa1 (heat shock protein 90, alpha (cytosolic), class A member 1)
- Hsph1 (heat shock 105kDa/110kDa protein 1)
- Hspe1 (heat shock protein 1 (chaperonin 10))
- Hspd1 (heat shock protein 1 (chaperonin))
- Hspa8 (heat shock protein family A (Hsp70) member 8)
- Dnaja1 (DnaJ heat shock protein family (Hsp40) member A1)
- Bag3 (BCL2-associated athanogene 3)
- Trmt1l (tRNA methyltransferase 1 like)
- Swt1 (SWT1 RNA endoribonuclease homolog (S. cerevisiae))
- Hspa1l (heat shock protein 1-like)
- Hspa1a (heat shock protein family A (Hsp70) member 1A)
- Pradc1 (protease-associated domain containing 1)
- Cct7 (chaperonin containing TCP1 subunit 7)
- Stip1 (stress-induced phosphoprotein 1)
- Chchd2 (coiled-coil-helix-coiled-coil-helix domain containing 2)
- Rsrp1 (arginine/serine rich protein 1)
- Ubqln1 (ubiquilin 1)
- Vipas39 (VPS33B interacting protein, apical-basolateral polarity regulator, spe-39 homolog)
- Ahsa1 (AHA1, activator of heat shock protein ATPase 1)
- Hnrnpa2b1 (heterogeneous nuclear ribonucleoprotein A2/B1)
- Cbx3 (chromobox 3)
- Hspb1 (heat shock protein family B (small) member 1)
- Tra2b (transformer 2 beta)
- Chordc1 (cysteine and histidine rich domain containing 1)
- Hsp90ab1 (heat shock protein 90 alpha (cytosolic), class B member 1)
- Dynll1 (dynein light chain LC8-type 1)
- Mrfap1 (Morf4 family associated protein 1)
- Dnajb1 (DnaJ heat shock protein family (Hsp40) member B1)
- Ints2 (integrator complex subunit 2)
- Sfi1 (Sfi1 homolog, spindle assembly associated (yeast))
- Lgals1 (lectin, galactose binding, soluble 1)
- Chrac1 (chromatin accessibility complex 1)
- Slc25a38 (solute carrier family 25, member 38)
- Abcc5 (ATP-binding cassette, sub-family C member 5)
- Tsacc (TSSK6 activating co-chaperone)
- Cct3 (chaperonin containing TCP1 subunit 3)
- Dynlt2a2 (dynein light chain Tctex-type 2A2)
- Dynlt2a3 (dynein light chain Tctex-type 2A3)
- Asmt (acetylserotonin O-methyltransferase)
- Snx3 (sorting nexin 3)
- Tcte3
- Ppwd1 (peptidylprolyl isomerase domain and WD repeat containing 1)
- Ermard (ER membrane associated RNA degradation)
- Cenpk (centromere protein K)
- Rangap1 (RAN GTPase activating protein 1)
- Fbxl14 (F-box and leucine-rich repeat protein 14)
- Uspl1 (ubiquitin specific peptidase like 1)
- Ermardl1 (ER membrane associated RNA degradation like 1)
- Ppid (peptidylprolyl isomerase D (cyclophilin D))
- Mat2a (methionine adenosyltransferase 2A)
- Ermardl2 (ER membrane associated RNA degradation like 2)
- Bst2 (bone marrow stromal cell antigen 2)
- Ube2g2 (ubiquitin-conjugating enzyme E2G 2)
- Ubb (ubiquitin B)
- Mt1 (metallothionein 1)
- Cstf1 (cleavage stimulation factor, 3' pre-RNA, subunit 1)
- Aurka (aurora kinase A)
- Serpinh1 (serine (or cysteine) peptidase inhibitor, clade H, member 1)
- Slc25a29 (solute carrier family 25 (mitochondrial carrier, palmitoylcarnitine transporter), member 29)
- Zcwpw2 (zinc finger, CW type with PWWP domain 2)
- Azi2 (5-azacytidine induced gene 2)
- Tcp1 (t-complex protein 1)
- Mrpl18 (mitochondrial ribosomal protein L18)
- Iqcn (IQ motif containing N)
- P4ha1 (procollagen-proline, 2-oxoglutarate 4-dioxygenase (proline 4-hydroxylase), alpha 1 polypeptide)
- Zfand2a (zinc finger, AN1-type domain 2A)
- Lrrc61 (leucine rich repeat containing 61)
- Atad2 (ATPase family, AAA domain containing 2)
- Cct4 (chaperonin containing TCP1 subunit 4)
- Myl12a (myosin, light chain 12A, regulatory, non-sarcomeric)
- Cct8 (chaperonin containing TCP1 subunit 8)
- Cacybp (calcyclin binding protein)
- Nudc (nudC nuclear distribution protein)
- Fkbp4 (FK506 binding protein 4)
- Naa16 (N(alpha)-acetyltransferase 16, NatA auxiliary subunit)
- Slc35e2 (solute carrier family 35, member E2)
- Ttc41 (tetratricopeptide repeat domain 41)
- Simc1 (SUMO-interacting motifs containing 1)
- Hsp90b1 (heat shock protein 90, beta (Grp94), member 1)
- Tmem33 (transmembrane protein 33)
- Actr5 (ARP5 actin-related protein 5)
- Ptges3 (prostaglandin E synthase 3)
- Ubr2 (ubiquitin protein ligase E3 component n-recognin 2)
- Cct5 (chaperonin containing TCP1 subunit 5)
- Atpsckmt (ATP synthase C subunit lysine N-methyltransferase)
- Cfl1 (cofilin 1, non-muscle)
- Oaz1 (ornithine decarboxylase antizyme 1)
- Ccdc117 (coiled-coil domain containing 117)
- Fubp1 (far upstream element (FUSE) binding protein 1)
- Dnajb4 (DnaJ heat shock protein family (Hsp40) member B4)
- Dnaja4 (DnaJ heat shock protein family (Hsp40) member A4)
- Pdia3 (protein disulfide isomerase associated 3)
- Catsper2 (cation channel, sperm associated 2)
- Fosb (Fos B proto-oncogene, AP-1 transcription factor subunit)
- Esco2 (establishment of sister chromatid cohesion N-acetyltransferase 2)
- Adgra3 (adhesion G protein-coupled receptor A3)
- Med21 (mediator complex subunit 21)
- Saraf (store-operated calcium entry-associated regulatory factor)
- Mettl23 (methyltransferase like 23)
- Invs (inversin)
- Erp44 (endoplasmic reticulum protein 44)
- Acot7 (acyl-CoA thioesterase 7)
- Ist1 (IST1 factor associated with ESCRT-III)
- Magoh (mago homolog, exon junction complex core component)
- Nutf2 (nuclear transport factor 2)
- Nbr1 (NBR1, autophagy cargo receptor)
- Brca1 (breast cancer 1, early onset)
- Vwa1 (von Willebrand factor A domain containing 1)
- Zfp760 (zinc finger protein 760)
